Organism: Homo sapiens
Source: miEAA, miRWalk GO mature

microRNAs (8):
hsa-let-7b-5p, hsa-miR-149-5p, hsa-miR-151a-3p, hsa-miR-296-3p, hsa-miR-324-5p, hsa-miR-375-3p, hsa-miR-484, hsa-miR-615-3p

microRNA set: GO0003696 satellite dna binding
